Organism: Macaca mulatta
Source: Gene Ontology annotations
Aspect: cellular component
Evidence codes: IEA electronic annotation

Genes annotated directly (1):
- APP (amyloid beta precursor protein): part of, IEA

GO term: amyloid-beta complex
Protein complex involved in modulation of signaling and synaptic function in the brain, predominantly in the cerebral cortex and hippocampus. Forms dimers and multimers of amyloid beta peptide 40 and peptide 42 (proteolytic cleavage products of amyloid beta A4 protein, also known as amyloid beta precursor protein). Mostly found in the extracellular space with a proportion occurring as membrane-bound species. Influences synaptic plasticity through various receptors, mediates dendritic spine loss leading to decreased synapse density, inhibits long-term potentiation (LTP) and enhances long-term depression (LTD). Soluble multimeric form is the main pathogenic species linked to Alzheimer's disease.
Identifier: GO:0106003
Synonyms: Abeta complex; amyloid beta complex; beta amyloid complex; beta-amyloid complex; betaA complex
Parent terms: is a protein-containing complex
